microRNA set: Slc3a2
Species: Mus musculus
Database: miEAA, NPInter mature

microRNAs (1):
- mmu-miR-182-5p
